Organism: Homo sapiens
Source: Enrichr library Rummagene transcription factors
Set type: gene sets mined from supplementary tables of open-access papers
Resource: https://rummagene.com/

Genes (10):
CREBBP, ELK1, FOSL2, HDAC1, MAX, NFATC1, POU2F2, SMARCB1, STAT2, TCF7L2

Set: PMC7426400-Data Sheet 1.docx-3-BACH1 BACH1
Study: PMC7426400
